ikappab
Homo sapiens, Harmonizome dataset GeneRIF Biological Term Annotations

Set type: biological term
Association: gene-biological term associations from literature-supported statements describing functions of genes
Measurement: association by literature curation

Genes (78):
TP53, IKBKE, CLU, PDPK1, CSF2, MAP3K1, USP6, RCAN1, CHUK, CCDC22, TBK1, ITGB2, PDE8A, IL6, AGT, GNA13, COMMD1, TNF, PEBP1, IRF3, ERC1, PLK1, TANK, BCL10, RAC1,
GRK5, CAPN3, GRIN2A, TIMP2, NFKBIA, PSMB1, TRAF6, AZI2, TP53BP2, MIR195, IKBKB, DNAJA3, NFKB1, HIF1AN, HSP90AA1, AKT1, CYP11A1, PRKCA, NFKB2, PPP2R1A, RELB, GRIN2B, SERPINF1, SAT1, ICAM1,
CD4, CASP4, HAS1, EIF2AK2, CSF2RA, CKS1B, SGK1, HIF1A, NR2C2, TCL1A, SLC39A8, IKBKG, MAP3K7, FYB1, RELA, NPPA, AIMP1, MAP3K3, EDN3, BCL3, MAP3K14, HBEGF, VASP, MTOR, F3,
IL33R, NKX3-2, CARD11
